Organism: Homo sapiens
Source: Gene Ontology annotations
Aspect: molecular function
Evidence codes: IDA direct assay

Genes annotated directly (2):
- NFS1 (NFS1 cysteine desulfurase): enables, IDA (has input ISCU) PMID:38627381
- URM1 (ubiquitin related modifier 1): enables, IDA PMID:19017811

GO term: sulfur carrier activity
Covalently binding to sulfur and delivering it to an acceptor molecule.
Identifier: GO:0097163
Parent terms: is a molecular carrier activity
